AVATROMBOPAG
Homo sapiens, DGIdb

Targets (7):
- CYP2C9 (cytochrome P450 family 2 subfamily C member 9): FDA, PharmGKB
- F2 (coagulation factor II, thrombin): FDA, PharmGKB
- F5 (coagulation factor V): FDA, PharmGKB
- MPL (MPL proto-oncogene, thrombopoietin receptor): agonist; ChEMBL, GuideToPharmacology, TTD
- PROC (protein C, inactivator of coagulation factors Va and VIIIa): FDA, PharmGKB
- PROS1 (protein S): FDA, PharmGKB
- SERPINC1 (serpin family C member 1): FDA, PharmGKB
